Organism: Mus musculus
Source: miEAA, miRPathDB GO Biological process mature

microRNAs (10):
mmu-miR-135a-5p, mmu-miR-135b-5p, mmu-miR-151-3p, mmu-miR-2861, mmu-miR-3080-3p, mmu-miR-369-5p, mmu-miR-378b, mmu-miR-511-5p, mmu-miR-532-5p, mmu-miR-713

microRNA set: negative regulation of biosynthetic process
